# Tpp1

Organism: Mus musculus
Source: miEAA, miRTarBase mature

microRNAs (2):
mmu-miR-129-5p, mmu-miR-149-5p
